Relations of Homo sapiens RAB11B in curated interaction databases, through Pathway Commons

RAB11B interacts with ABCC2 (BioGRID) [PMID 22939629]; ACE2 (BioGRID) [PMID 36584595]; ACOX1 (BioGRID) [PMID 33961781]; AGR2 (BioGRID) [PMID 30575818]; APP (BioGRID) [PMID 21832049]; ARF1 (BioGRID) [PMID 26344197]; ATP4A (BioGRID) [PMID 17255364]; ATP6AP2 (IntAct/BioGRID) [PMID 26496610, 35271311]; ATP6V1H (BioGRID) [PMID 22939629]; BAP1 (BioGRID) [PMID 35446349]; BCAP31 (BioGRID) [PMID 34079125]; BIRC5 (DIP) [PMID 27389535]; BSPRY (IntAct/BioGRID) [PMID 28514442, 33961781]; BTN3A3 (BioGRID) [PMID 33961781]; CALHM4 (IntAct/BioGRID) [PMID 26186194, 28514442]; CALML3 (IntAct/BioGRID) [PMID 26186194, 28514442]; CD177 (IntAct) [PMID 21193407]; CDC42 (BioGRID) [PMID 26344197, 31871319]; CDH1 (BioGRID) [PMID 25468996]; CDK2 (BioGRID) [PMID 21319273]; CFTR (IntAct) [PMID 36012204]; CHM (IntAct/BioGRID) [PMID 26186194, 28514442, 33961781]; CHML (IntAct/BioGRID) [PMID 26186194, 28514442, 33961781]; CHMP4B (BioGRID) [PMID 31586073]; CLPP (DIP) [PMID 27389535].
RAB11B interacts with CLTC (IntAct) [PMID 26496610]; CNTRL (IntAct/BioGRID) [PMID 26638075]; COQ7 (DIP) [PMID 27389535]; CUL7 (BioGRID) [PMID 24711643]; DDX28 (BioGRID) [PMID 22939629]; DENND6A (BioGRID) [PMID 34079125]; DNAJC19 (DIP) [PMID 27389535]; DNPEP (IntAct/BioGRID) [PMID 26186194, 28514442, 33961781]; DSG4 (IntAct/BioGRID) [PMID 26186194, 28514442]; DUSP14 (IntAct/BioGRID) [PMID 26186194, 28514442]; DUT (BioGRID) [PMID 26344197]; DUX4 (IntAct/BioGRID) [PMID 26816005]; DYNLL2 (BioGRID) [PMID 35271311]; ELOVL1 (BioGRID) [PMID 35271311]; EPB41 (IntAct) [PMID 17353931]; ESR2 (BioGRID) [PMID 29509190]; ETNK2 (IntAct/BioGRID) [PMID 26186194, 28514442]; EVI5 (IntAct/DIP) [PMID 17229837]; EVI5L (BioGRID) [PMID 33961781]; EXD2 (BioGRID) [PMID 32877691]; FAM217B (IntAct/BioGRID) [PMID 26186194, 28514442]; FGFR1 (BioGRID) [PMID 18022941]; FN1 (IntAct) [PMID 19738201]; FOS (IntAct) [PMID 32814053]; GABARAPL1 (BioGRID) [PMID 33961781].
RAB11B interacts with GDI1 (BioGRID) [PMID 22939629, 35271311]; GDI2 (BioGRID) [PMID 22939629, 35271311]; GNAI3 (BioGRID) [PMID 26344197]; GOLT1B (IntAct/BioGRID) [PMID 26496610]; GOT2 (BioGRID) [PMID 31536960]; GPX4 (DIP) [PMID 27389535]; GRB2 (IntAct) [PMID 32814053]; GRIA1 (IntAct) [PMID 32814053]; H2AC11 (IntAct/BioGRID) [PMID 26186194, 28514442]; H2AC13 (IntAct/BioGRID) [PMID 26186194, 28514442]; H2AC15 (IntAct/BioGRID) [PMID 26186194, 28514442]; H2AC16 (IntAct/BioGRID) [PMID 26186194, 28514442]; H2AC17 (IntAct/BioGRID) [PMID 26186194, 28514442]; H2AX (IntAct/BioGRID) [PMID 20000738]; HADH (BioGRID) [PMID 31536960]; HEPHL1 (IntAct/BioGRID) [PMID 26186194, 28514442]; HEXIM1 (BioGRID) [PMID 29845934]; HNRNPUL1 (BioGRID) [PMID 22939629]; HNRNPUL2 (BioGRID) [PMID 22939629]; HRAS (IntAct/BioGRID) [PMID 30194290, 30639242]; HSPA1A (BioGRID) [PMID 32687490]; HSPA1B (BioGRID) [PMID 32687490]; HSPA7 (BioGRID) [PMID 32687490]; IFIT2 (IntAct/BioGRID) [PMID 28514442]; IKBKG (IntAct/BioGRID/HPRD) [PMID 11495908, 26496610].
RAB11B interacts with JAK3 (IntAct) [PMID 26496610]; KPNA5 (IntAct) [PMID 25158218]; KRAS (IntAct/BioGRID) [PMID 30194290]; LGALS3 (BioGRID) [PMID 26186194]; LRRC15 (IntAct/BioGRID) [PMID 26186194, 28514442]; LRRK2 (BioGRID) [PMID 26355680]; LYG2 (IntAct/BioGRID) [PMID 26186194, 28514442]; MAPT (IntAct) [PMID 35063084]; MEOX2 (BioGRID) [PMID 32296183]; MMAB (BioGRID) [PMID 33961781]; MYO5B (IntAct/BioGRID/HPRD) [PMID 11408590, 17507647, 32296183]; NRAS (IntAct/BioGRID) [PMID 30194290, 30639242]; NSUN4 (DIP) [PMID 27389535]; NT5C3A (IntAct/BioGRID) [PMID 28514442]; NUTF2 (BioGRID) [PMID 26344197]; OFD1 (IntAct/BioGRID) [PMID 26638075]; OLFM2 (IntAct) [PMID 16169070]; OPTN (BioGRID/HPRD) [PMID 11495908, 24056041]; PADI3 (IntAct/BioGRID) [PMID 26186194, 28514442]; PGAM1 (BioGRID) [PMID 26344197]; PHB2 (BioGRID) [PMID 26344197]; PI4KB (IntAct/BioGRID) [PMID 23572552, 33961781, 35844135]; PIAS4 (BioGRID) [PMID 33961781]; PIK3CA (IntAct) [PMID 34591642]; PJA2 (BioGRID) [PMID 35918402].
RAB11B interacts with PLCD1 (IntAct/BioGRID) [PMID 26186194, 28514442]; PROCR (BioGRID) [PMID 26186194]; PTCD1 (DIP) [PMID 27389535]; RAB11A (IntAct/BioGRID) [PMID 22939629, 26496610, 33961781, 35271311]; RAB11FIP1 (IntAct/BioGRID) [PMID 11495908, 26186194, 28514442, 33961781, 35271311]; RAB11FIP2 (IntAct/BioGRID) [PMID 11495908, 26186194, 28514442, 32296183, 33961781, 35271311]; RAB11FIP3 (BioGRID/HPRD) [PMID 11481332, 11495908]; RAB11FIP4 (BioGRID) [PMID 33961781]; RAB11FIP5 (IntAct/BioGRID/HPRD) [PMID 11495908, 26186194, 28514442, 33961781]; RAB1A (BioGRID) [PMID 22939629, 26344197, 35271311]; RAB1B (BioGRID) [PMID 22939629, 26344197, 35271311]; RAB25 (IntAct/BioGRID) [PMID 26186194, 28514442, 33961781]; RAB3B (BioGRID) [PMID 34079125]; RAB3IP (IntAct) [PMID 21273506]; RAB5A (BioGRID) [PMID 26344197]; RAB5B (BioGRID) [PMID 26344197]; RAB5C (BioGRID) [PMID 26344197]; RAB6A (BioGRID) [PMID 26344197]; RAB7A (BioGRID) [PMID 22939629, 26344197, 35271311]; RAB8A (BioGRID) [PMID 22939629]; RAC1 (BioGRID) [PMID 31871319]; RBM42 (IntAct/BioGRID) [PMID 28514442]; RFFL (BioGRID) [PMID 30659120]; RHOA (BioGRID) [PMID 31871319]; RHOD (BioGRID) [PMID 31871319].
RAB11B interacts with RHOF (BioGRID) [PMID 31871319]; RHOG (BioGRID) [PMID 31871319]; RHOH (BioGRID) [PMID 31871319]; RHOJ (BioGRID) [PMID 31871319]; RIGI (BioGRID) [PMID 32513696]; RND2 (BioGRID) [PMID 31871319]; RNF4 (BioGRID) [PMID 29180619]; RPA1 (BioGRID) [PMID 24332808]; RPA2 (BioGRID) [PMID 24332808]; RPA3 (BioGRID) [PMID 24332808]; RPL34 (BioGRID) [PMID 33961781]; RPN2 (BioGRID) [PMID 34079125]; RTN4 (BioGRID) [PMID 35271311]; S100A3 (IntAct/BioGRID) [PMID 26186194, 28514442]; SCAMP1 (BioGRID) [PMID 35271311]; SCAMP2 (BioGRID) [PMID 35271311]; SCAMP3 (BioGRID) [PMID 35271311]; SCAMP4 (BioGRID) [PMID 35271311]; SCEL (IntAct/BioGRID) [PMID 28514442]; SCLT1 (IntAct/BioGRID) [PMID 26638075]; SEC61B (BioGRID) [PMID 35271311]; SELENBP1 (IntAct/BioGRID) [PMID 26186194, 28514442]; SERPINB5 (IntAct/BioGRID) [PMID 26186194, 28514442]; SH3BP5 (IntAct/BioGRID) [PMID 26186194, 28514442, 33961781]; SH3BP5L (IntAct/BioGRID) [PMID 26186194, 28514442, 32296183, 33961781].
RAB11B interacts with SLC16A11 (IntAct) [PMID 28666119]; SLC35F2 (BioGRID) [PMID 35271311]; SPRED1 (IntAct) [PMID 32814053]; SRC (IntAct) [PMID 32814053]; SREBF2 (IntAct/HPRD) [PMID 16169070]; SSR1 (BioGRID) [PMID 34079125]; STX12 (BioGRID) [PMID 35271311]; STX7 (BioGRID) [PMID 35271311]; TANK (IntAct) [PMID 30561431]; TBC1D14 (IntAct) [PMID 22613832]; TM9SF1 (HPRD) [PMID 11495908]; TMED10 (BioGRID) [PMID 35271311]; TMEM17 (IntAct/BioGRID) [PMID 26638075]; TRIM27 (BioGRID) [PMID 26186194]; TRIM37 (BioGRID) [PMID 33194618]; TRIM67 (BioGRID) [PMID 36215168]; TSC1 (IntAct) [PMID 32814053]; UAP1L1 (BioGRID) [PMID 26344197]; UBE2N (BioGRID) [PMID 35831314]; USP5 (BioGRID) [PMID 35831314]; VAMP2 (BioGRID) [PMID 35271311]; VAMP3 (BioGRID) [PMID 35271311]; VAMP8 (BioGRID) [PMID 35271311]; VCP (BioGRID) [PMID 23383273, 26344197]; VSIG8 (IntAct/BioGRID) [PMID 26186194, 28514442].
RAB11B interacts with WDR44 (IntAct/BioGRID) [PMID 26186194, 28514442, 33961781]; WFS1 (IntAct) [PMID 32814053]; YWHAE (BioGRID) [PMID 35271311]; YWHAG (BioGRID) [PMID 35271311]; YWHAZ (BioGRID) [PMID 35271311].
RAB11B is in a complex with KIF5A (CORUM) [PMID 21976701]; ZFYVE27 (CORUM) [PMID 21976701].